Organism: Mus musculus
Source: Mouse Genome Informatics, Mammalian Phenotype annotations of single-gene genotypes

Genes whose perturbation gives this phenotype (5):
- Acer1 (alkaline ceramidase 1): Acer1<tm1a(EUCOMM)Wtsi>/Acer1<tm1a(EUCOMM)Wtsi> PMID:27126290
- Nipal4 (NIPA-like domain containing 4): Nipal4<tm1Akih>/Nipal4<tm1Akih> PMID:29174370
- Pnpla1 (patatin-like phospholipase domain containing 1): Pnpla1<tm1Murm>/Pnpla1<tm1Murm> PMID:28248300
- Slc27a4 (solute carrier family 27 (fatty acid transporter), member 4): Slc27a4<pskn>/Slc27a4<pskn> PMID:23226340
- Ttc7 (tetratricopeptide repeat domain 7): Ttc7<fsn>/Ttc7<fsn> PMID:7650236

Further genes annotated to more specific terms (13):
Ppara, Ube2w, Kprp, Mapk8, Fbxo11, Krt10, Nin, Lbr, Cyp26b1, Flg, Dmkn, Zfp750, Mapk9

Phenotype: abnormal keratohyalin granule morphology
any structural anomaly of the irregularly shaped basophilic granules in the cells of the stratum granulosum of the epidermis that may play a role in keratinization and barrier function
Identifier: MP:0009602
Synonyms: abnormal keratohyaline granule morphology
Parent terms: is a abnormal epidermis stratum granulosum morphology
Child terms with annotated genes: increased keratohyalin granule number (2); decreased keratohyalin granule number (10); increased keratohyalin granule size (2); decreased keratohyalin granule size (6)
